Organism: Caenorhabditis elegans
Source: Alliance of Genome Resources disease annotations
Evidence codes: IEA electronic annotation

Associated genes (9):
- mec-12 (Detyrosinated tubulin alpha-3 chain): implicated via orthology, IEA based on TUB1 (Sce), TUBA1A (Hsa)
- tba-1 (Tubulin alpha chain): implicated via orthology, IEA based on TUB1 (Sce)
- tba-2 (Tubulin alpha-2 chain): implicated via orthology, IEA based on TUB1 (Sce), TUBA1A (Hsa)
- tba-4 (Tubulin alpha chain): implicated via orthology, IEA based on TUB1 (Sce), TUBA1A (Hsa)
- tba-5 (Tubulin alpha chain): implicated via orthology, IEA based on TUB1 (Sce)
- tba-6 (Tubulin alpha chain): implicated via orthology, IEA based on TUB1 (Sce)
- tba-7 (Tubulin alpha chain): implicated via orthology, IEA based on TUB1 (Sce)
- tba-8 (Tubulin alpha-8 chain): implicated via orthology, IEA based on TUB1 (Sce)
- tba-9 (Tubulin alpha chain): implicated via orthology, IEA based on TUB1 (Sce)

Disease: lissencephaly 3
A lissencephaly characterized by brain malformations, microcephaly, developmental delay and epilepsy that has material basis in heterozygous mutation in the TUBA1A gene on chromosome 12q13.12.
Identifier: DOID:0112232
Synonyms: LIS3; LISSENCEPHALY DUE TO TUBA1A MUTATION; LISSENCEPHALY TYPE 3; TUBA1A-ASSOCIATED TUBULINOPATHY; TUBA1A-RELATED CONDITION; TUBULINOPATHY-ASSOCIATED DYSGYRIA
Parent terms: is a lissencephaly; is a autosomal dominant disease; is a intellectual disability; is a microcephaly
